Gene list: cidec
Organism: Homo sapiens
Source: Harmonizome dataset GeneRIF Biological Term Annotations
Set type: biological term
Association: gene-biological term associations from literature-supported statements describing functions of genes
Measurement: association by literature curation
cell death-inducing DFFA-like effector c. This gene encodes a member of the cell death-inducing DNA fragmentation factor-like effector family. Members of this family play important roles in apoptosis. The encoded protein promotes lipid droplet formation in adipocytes and may mediate adipocyte apoptosis. This gene is regulated by insulin and its expression is positively correlated with insulin sensitivity. Mutations in this gene may contribute to insulin resistant diabetes. A pseudogene of this gene is located on the short arm of chromosome 3. Alternatively spliced transcript variants that encode different isoforms have been observed for this gene. [provided by RefSeq, Dec 2010] (NCBI Entrez Gene Database, 63924)

Genes (2):
CIDEA CIDEC
